Gene list: Hyaluronic Acid, CD44 and HMMR in Cancer Cell Invasion and Survival
Species: Homo sapiens
Database: Enrichr library Elsevier Pathway Collection
Set type: genes taking part in a curated pathway
Resource: http://www.transgene.ru/disease-pathways/

Genes (56):
ABCB1, ADAM10, ADAM17, AKT1, BCL2, BIRC2, BIRC3, BSG, CD44, CLDN4, DNMT1, EGFR, ERBB2, EZR, FN1, GAB1, GRB2, HAS1, HAS2, HAS3, HMMR, HOXD10, JAK2, JUN, KDM1A,
KDM1B, LYVE1, MAPK1, MAPK3, MAPK8, MIF, MIR10B, MIR21, MIR302A, MIR302B, MMP14, MSN, NANOG, PDCD4, PDPK1, POU5F1, PRKCE, RAC1, RDX, RHOA, RHOC, SOX2, SPP1, SRC, STAT3,
TGFBR1, TSPAN12, TWIST1, VCAN, VTN, XIAP
